# ZNF492 (zinc finger protein 492)

Organism: Homo sapiens
Source: ChEA3 tissue library, breast
Content: genes co-expressed with the factor in samples of this tissue

Co-expressed genes (300):
ZNF442, OR6K1P, LGI1, SIGLEC10, SLC24A4, PNLIPRP1, ASB18, AC010886.2, AC110926.4, RP1-296G17.3, HOATZ, SLC25A34, RP11-52B19.10, ZNF716, MMS22L, DNAJC5B, LA16C-431H6.6, RP11-209M4.1, ZNF726, GRAMD4P7, ZFP82, ZNF669, TMEM116, WBP2NL, NLRP12,
RP11-339B9.1, ST6GAL2, CTD-2501B8.1, MAS1, KLF2P4, ZNF567, IDO2, WASHC2EP, GABRA4, ZNF835, METTL6, SGSM1, GOLGA2P11, IFT56, SCAI, NLRP11, DGKB, LPO, AC005281.1, RAX2, C10orf143, DHODH, ZNF713, MKRN3, FAM153B,
DACT3, AP4S1, TNFRSF9, ZNF843, NXNL2, NANOG, TMEM266, LRRC57, ZNF283, ZNF724, CCNB3P1, CRYBB2P1, DNAL1, TATDN3, ZNF383, PDE12, EIF3EP2, MTCO1P25, CA5A, RPLP0P2, CDH8, RP11-111M22.2, HYKK, GPR82, PRDM5,
ADH7, DNM1P46, AC016712.1, DNAI4, GUSBP3, SSX3, ZNF826P, LRRC2, DUSP28, ZNF554, RP11-124D2.7, GTF2IP7, PUS1, ONECUT3, MRLN, CIBAR1P2, CTB-134H23.3, ZNF674, RPS6P20, DAND5, CRX, TYW5, ZNF850, KCTD19, CD180,
MTFMT, MORN3, ZNF876P, RP1-34L19.1, RP3-393P12.1, ATP1A4, RIPPLY3, UQCRHL, HAP1, OR7D2, RP11-310N16.1, ZNF570, IL21R, PPP1R1C, AKAP5, RP1-217P22.2, ZNF684, AGBL4, ZNF556, GEMIN6, CASP16P, SIGLEC8, ZNF90P3, RP11-288G3.3, AICDA,
ZNF681, SLC13A1, PLCXD1, ODCP, SEC14L6, ELP4, SAMD3, EXD1, LRTOMT, ZNF737, CTD-2245F17.3, CXorf38, SLC17A4, HMGB1P39, CERS5, CFAP92, ABHD1, FKBP6, AC156455.2, AC025335.1, TRGC2, CTD-3088G3.8, CCDC38, NMNAT1, DNAJC24,
NPFFR1, LRP2BP, ZNF549, TIAM2, ZIM3, C2orf92, SAG, TMEM192, GABRB3, CFAP97D1, ZNF99, AS3MT, PRR23C, RP11-1016B18.1, NPAP1, MDS2, ZNF738, ZNF708, IFT38, LILRA5, ART4, MROH8, DRAXIN, YBX1P1, EFHC1,
RP11-483G21.3, SLC14A2, SLC6A16, ZNF430, OR51E2, CCL16, ST18, AC007279.2, EBPL, CA5B, KSR2, HMGB1P8, IGHVII-20-3, USP17L7, FRRS1L, PAPOLG, KIAA0513, MIR9-1HG, FAR2P3, KCNK10, ANKLE1, SLC51A, CYP20A1, TMEM236, ARHGAP10,
ABRAXAS1, ARL11, ZNF396, NME6, TTLL13, XPNPEP3, ZNF566, HINFP, ZBTB8B, FBXO48, ZNF208, AC073065.3, SMCO4, RPS15AP32, COQ10A, ZNF793, RFTN2, RPS6KA5, RRP12, NDUFB4P2, SPN, FAM221B, HNRNPCL1, ZNF829, MEIOC,
HLA-DPB2, ZNF92P2, SLC7A14, RP11-15G8.1, RP11-58E21.1, NOS2P3, AL354828.2, SLC27A5, SV2B, PAAF1, RPS10P20, ZNF85, RP11-149F8.3, NKAP, CPT1C, LRRC36, CLLU1, ACBD7, ZNF677, HMGB1P25, ARHGAP42P4, ZNF766, CTC-281F24.3, RP11-169L17.3, RP11-474L11.5,
RPS26P34, LRRC37A7P, SLC26A8, TRIM51DP, LGALS9DP, SMIM11B, AL354828.1, RP11-365F18.3, TRIM51G, ZRANB3, CCDC136, TERB2, AC003045.1, GPALPP1, SERPINI2, RNF125, RP11-296P7.4, PCDHGA8, PRORSD1P, MYLK4, FNDC8, RP11-324J13.3, GTF2F2P2, PCDHB1, CCDC163,
TERF2, ZNF620, RP11-119H12.3, AGBL1, SCN3B, NSUN4, SNX29P2, NIM1K, PSPN, EFCAB11, COX6B1P5, MISO1, ZNF490, CTD-2547L16.3, ZNF891, ZNF257, AGMAT, CRPPA, C5AR2, SLC19A4P, RAB33B, PRR19, ATP7A, MRPL53P1, DDX25
